Organism: Candida albicans SC5314
Source: Candida Genome Database phenotype annotations (part 2 of 2)

Genes whose perturbation gives this phenotype, continued:
- SMD2 (mRNA splicing protein): repressible, heterozygous diploid, large-scale survey PMID:38980041
- CHO1: null, homozygous diploid, classical genetics, Spider medium plus 1 mM ethanolamine, 68 h PMID:20132453; unspecified, heterozygous diploid, classical genetics, solid Spider medium or solid YEPD plus serum, transposon insertion proximal to, but not within, the ORF PMID:12773383
- BCK1: null, homozygous diploid, classical genetics, under all inducing conditions tested PMID:38949302
- ISW2: null, homozygous diploid, classical genetics PMID:36847358
- BMH1: reduction of function, heterozygous diploid, classical genetics, solid M199, serum-containing medium, or chocolate agar with , mutant allele integrated at URA3 in bmh1 homozygous null background PMID:15549319; repressible, heterozygous diploid, classical genetics PMID:15184577
- TSC2: null, homozygous diploid, classical genetics, low nitrogen conditions PMID:19095072
- LIP5: unspecified, heterozygous diploid, classical genetics, solid Spider medium, transposon insertion proximal to, but not within, the ORF PMID:12773383; null, heterozygous diploid, classical genetics, solid Spider medium, heterozygous deletion PMID:12773383
- PKH3: null, homozygous diploid, classical genetics PMID:26472756
- PRP4: repressible, heterozygous diploid, large-scale survey PMID:38980041
- MGM1: null, homozygous diploid, classical genetics PMID:30240789
- STT4: null, homozygous diploid, classical genetics PMID:35164565; null, homozygous diploid, classical genetics, under all inducing conditions tested PMID:38949302
- CEF1: repressible, heterozygous diploid, large-scale survey PMID:38980041
- MRP2: null, heterozygous diploid, classical genetics, solid Spider medium or solid YEPD plus serum, different alleles affect filamentous growth on different media; heterozygous transposon mutant allel PMID:12773383
- GCN5: null, homozygous diploid, classical genetics PMID:31263212
- MEC1: null, homozygous diploid, classical genetics, under all inducing conditions tested PMID:38949302
- RIM9: null, homozygous diploid, classical genetics, M199 medium, pH 7.5 PMID:19230847; null, homozygous diploid, classical genetics, mutant was sensitive to pH 8.8 and showed marked growth reduction at higher pH (pH 9.7 and 10.0) PMID:22381911
- ARL3: null, homozygous diploid, classical genetics, fetal calf serum or Spider medium PMID:28192532
- MSB2: null, homozygous diploid, classical genetics, sucrose or mannitol carbon sources, or under hypoxic conditi PMID:19542310
- DPM3: repressible, heterozygous diploid, classical genetics, partially repressing conditions (doxycyclin), serum or Spide PMID:26299246
- EDC3: null, homozygous diploid, classical genetics PMID:22056521
- ZCF26: overexpression, homozygous diploid, classical genetics, forms smooth colonies under inducing conditions PMID:38905306
- RCK2: null, homozygous diploid, classical genetics, reduced filamentation in liquid Spider, YPD plus 10% FBS or Lee's media PMID:20402792
- FGR10: unspecified, heterozygous diploid, classical genetics, solid Spider medium, transposon insertion proximal to, but not within, the ORF PMID:12773383
- CDS1: null, heterozygous diploid, classical genetics, solid Spider medium, heterozygous transposon insertion PMID:12773383
- SYF1: repressible, heterozygous diploid, large-scale survey PMID:38980041
- NOC2: null, heterozygous diploid, classical genetics, solid Spider medium or solid YEPD plus serum, heterozygous transposon insertion PMID:12773383
- RPO21: null, heterozygous diploid, classical genetics, solid Spider medium, heterozygous transposon insertion PMID:12773383
- SMX4: repressible, heterozygous diploid, large-scale survey PMID:38980041
- HMS1: null, homozygous diploid, classical genetics, filaments are shorter than WT PMID:36847358
- CPH1: null, homozygous diploid, classical genetics, in biofilms PMID:16980403; null, homozygous diploid, classical genetics, liquid SS medium or succinate carbon source, carbon-source dependent defect in filamentation PMID:11595734
- VPS53: null, homozygous diploid, classical genetics, filamentation inducing solid media PMID:36226807
- ROB1: null, homozygous diploid, classical genetics, mutant forms fewer than 30% filamentous cells during infection PMID:36847358
- RPD31: null, homozygous diploid, classical genetics PMID:25601565
- VPS11: reduction of function, heterozygous diploid, classical genetics, solid M199 medium, abnormal short and tufty filament morphology PMID:16215175
- SSU81: null, homozygous diploid, classical genetics, hypoxic conditions PMID:19542310; null, homozygous diploid, classical genetics PMID:39397919
- SNP3: repressible, heterozygous diploid, large-scale survey PMID:38980041
- ACE2: null, homozygous diploid, classical genetics, hypoxic conditions PMID:16998073
- DPM2: repressible, heterozygous diploid, classical genetics, partially repressing conditions (doxycyclin), serum or Spide PMID:26299246
- FGR36: null, heterozygous diploid, classical genetics, solid Spider medium, heterozygous transposon insertion PMID:12773383
- NPL3: repressible, heterozygous diploid, large-scale survey PMID:38980041
- PIN4: null, heterozygous diploid, classical genetics, solid Spider medium, heterozygous transposon insertion PMID:12773383
- MUD2: repressible, heterozygous diploid, large-scale survey PMID:38980041
- FGR15 (Fgr15p): null, homozygous diploid, classical genetics PMID:36847358
- BCR1: null, homozygous diploid, classical genetics PMID:36847358
- FGR12: null, heterozygous diploid, classical genetics, solid Spider medium or solid YEPD plus serum, heterozygous transposon insertion PMID:12773383
- SMB1: repressible, heterozygous diploid, large-scale survey PMID:38980041
- LSM4: repressible, heterozygous diploid, large-scale survey PMID:38980041
- PCL5: null, homozygous diploid, classical genetics, solid Lee's medium PMID:15701793
- YHC1: repressible, heterozygous diploid, large-scale survey PMID:38980041
- CEX1: null, homozygous diploid, classical genetics PMID:26472756
- HUB1: repressible, heterozygous diploid, large-scale survey PMID:38980041
- GIR2: unspecified, heterozygous diploid, classical genetics, solid Spider medium, transposon insertion proximal to, but not within, the ORF PMID:12773383
- HAC1: null, homozygous diploid, classical genetics, decreased filamentation in liquid media only PMID:36879823; null, homozygous diploid, classical genetics, increased filamentation on solid media only PMID:36879823; null, homozygous diploid, classical genetics PMID:42305016
- ARF3: null, homozygous diploid, classical genetics, fetal calf serum or Spider medium PMID:28192532
- CWC25: repressible, heterozygous diploid, large-scale survey PMID:38980041
- PRK1 (serine/threonine protein kinase): null, homozygous diploid, classical genetics, under all inducing conditions tested PMID:38949302
- SNP1: repressible, heterozygous diploid, large-scale survey PMID:38980041
- PRP19: null, homozygous diploid, classical genetics PMID:38980041; repressible, heterozygous diploid, large-scale survey PMID:38980041
- INT1: null, homozygous diploid, classical genetics, milk-Tween agar and on Spider medium PMID:9478896; null, homozygous diploid, classical genetics, orally infected mice, antibiotic pretreatment, decreased filamentous growth in ileum PMID:10600356
- SME1: repressible, heterozygous diploid, large-scale survey PMID:38980041
- SFL2: null, homozygous diploid, classical genetics PMID:36847358
- VPS1: repressible, heterozygous diploid, classical genetics, decreased and delayed filamentation PMID:18296085
- PDB1: overexpression, homozygous diploid, classical genetics, filamentous growth defect on solid YPD medium but not in liquid PMID:36535619
- CZF1: reduction of function, aneuploid, classical genetics PMID:22761849; null, homozygous diploid, classical genetics, growth condition-specific PMID:10564506
- SLR1: null, homozygous diploid, classical genetics, solid Spider medium, solid or liquid RPMI 1640 medium PMID:23381995
- PHO84: null, homozygous diploid, classical genetics PMID:39137212
- RTA4: unspecified, heterozygous diploid, classical genetics, solid Spider medium, transposon insertion proximal to, but not within, the ORF PMID:12773383
- EXM2: repressible, heterozygous diploid, large-scale survey PMID:38980041
- BNI1: null, homozygous diploid, classical genetics, solid Spider medium PMID:16215178
- SRB1: repressible, heterozygous diploid, classical genetics, after 24 h of repression by 25 ug/ml doxycycline PMID:41717330
- RTK1: null, homozygous diploid, classical genetics, under all inducing conditions tested PMID:38949302
- ECM4: unspecified, heterozygous diploid, classical genetics, solid Spider medium, transposon insertion proximal to, but not within, the ORF PMID:12773383
- VPS41: null, heterozygous diploid, classical genetics, solid Spider medium, heterozygous transposon insertion PMID:12773383
- ECM25: null, homozygous diploid, classical genetics PMID:18368314
- FGR32: null, heterozygous diploid, classical genetics, solid YEPD plus serum, heterozygous deletion PMID:12773383
- RHA1: null, homozygous diploid, classical genetics PMID:34849863
- RBF1: overexpression, homozygous diploid, classical genetics, forms smooth colonies under inducing conditions PMID:38905306
- SLN1: null, homozygous diploid, classical genetics, under all inducing conditions tested PMID:38949302
- PAL1: null, homozygous diploid, classical genetics, RPMI-1640 and Medium 199 agar plates PMID:37998902
- SFL1: null, homozygous diploid, classical genetics, both planktonic and biofilm cells show reduced filamentous growth in the absence of serum PMID:36669724
- YAK1: null, homozygous diploid, classical genetics, under conditions of high temperature, 10% serum, N-acetyl-gl PMID:38015416; null, homozygous diploid, classical genetics PMID:18321992; overexpression, homozygous diploid, classical genetics, high temperature, 10% serum, N-acetyl-glucosamine, RPMI medi, mutated allele fails to restore filamentation to a null mutant PMID:38015416; 1 more
- DEF1: null, heterozygous diploid, classical genetics, little or no filamentation under several different conditions that induce filamentous growth and aga PMID:17645752; null, homozygous diploid, classical genetics, little or no filamentation under several different conditions that induce filamentous growth and aga PMID:17645752
- NDT80: null, homozygous diploid, classical genetics PMID:36847358
- EFG1: null, homozygous diploid, classical genetics, mutant forms fewer than 30% filamentous cells during infection PMID:36847358; null, homozygous diploid, classical genetics, decreased invasion of artificial extracellular matrices PMID:16487333; activation, heterozygous diploid, classical genetics, GlcNAc-containing medium PMID:11290709; 1 more
- PGA43: null, homozygous diploid, classical genetics PMID:26472756
- RCA1: null, homozygous diploid, classical genetics, in response to serum PMID:22253597
- TFP1: null, homozygous diploid, classical genetics PMID:25220074
- RIM101: null, homozygous diploid, classical genetics PMID:36847358; null, homozygous diploid, classical genetics, M199 pH 8 plates, 37 degrees C, 6 days, no peripheral hyphae produced PMID:20581294; null, homozygous diploid, classical genetics, solid M199 medium pH 7.3 or 8.0 PMID:20375342; 4 more
- ARV1: null, homozygous diploid, classical genetics, in both Spider medium and DMEM + 5% CO2 PMID:40801327
- SNU114: repressible, heterozygous diploid, large-scale survey PMID:38980041
- PRP11: repressible, heterozygous diploid, large-scale survey PMID:38980041
- BUD31: repressible, heterozygous diploid, large-scale survey PMID:38980041
- PGA59: null, homozygous diploid, classical genetics, liquid Lee's medium, severe decrease PMID:19383685
- BST1: null, homozygous diploid, classical genetics PMID:27708385
- FGR17: null, heterozygous diploid, classical genetics, solid Spider medium, heterozygous deletion or transposon insertion PMID:12773383
- SEF1: null, homozygous diploid, classical genetics PMID:36847358
- BRR2: repressible, heterozygous diploid, large-scale survey PMID:38980041
- CKB1: null, homozygous diploid, classical genetics, under all inducing conditions tested PMID:38949302
- CRZ1: null, homozygous diploid, classical genetics, solid Spider medium, severe defect PMID:16468987
- IMH3: overexpression, heterozygous diploid, classical genetics PMID:20571955
- MCU1: null, homozygous diploid, classical genetics PMID:25626172
- CYR1: reduction of function, aneuploid, classical genetics, >5% CO2, specific disruption of CO2-induced filamentation PMID:21124988
- HIR2: null, homozygous diploid, classical genetics, liquid YPD with 10% FBS at 37 deg, reduced filamentation in liquid media PMID:36855815
- VPS4: null, homozygous diploid, classical genetics, solid M199 medium, pH 8 PMID:15590834
- CMP1: null, homozygous diploid, classical genetics, solid SLAD medium PMID:12753189
- SPT5: repressible, heterozygous diploid, large-scale survey PMID:38980041; unspecified, heterozygous diploid, classical genetics, solid Spider medium, transposon insertion proximal to, but not within, the ORF PMID:12773383; null, heterozygous diploid, classical genetics, solid Spider medium, heterozygous transposon insertion PMID:12773383
- CSR1: null, homozygous diploid, classical genetics, in biofilms PMID:19529758
- GCN4: null, homozygous diploid, classical genetics, mutant is not filamentous on GlcNAc PMID:22406769
- CCR4: null, homozygous diploid, classical genetics, YPD medium with 10% serum or Spider medium PMID:21299651
- SHA3: unspecified, heterozygous diploid, classical genetics, solid Spider medium, transposon insertion proximal to, but not within, the ORF PMID:12773383
- PRP45: repressible, heterozygous diploid, large-scale survey PMID:38980041
- CAALFM_C108390CA (uncharacterized protein): null, heterozygous diploid, classical genetics, under induction of filamentation by Lee's medium PMID:38276029; null, homozygous diploid, classical genetics, under induction of filamentation by either BPS/hemoglobin or PMID:38276029
- OSH3: null, homozygous diploid, classical genetics, solid Spider medium PMID:17082746
- ALT1: null, homozygous diploid, classical genetics PMID:40759957
- HEX3: unspecified, heterozygous diploid, classical genetics, solid Spider medium, transposon insertion proximal to, but not within, the ORF PMID:12773383
- MSS2: null, homozygous diploid, classical genetics, under all inducing conditions tested PMID:38949302
- LSM7: repressible, heterozygous diploid, large-scale survey PMID:38980041
- CKB2 (casein kinase 2 regulatory subunit): null, homozygous diploid, classical genetics, under all inducing conditions tested PMID:38949302
- RIM111: null, homozygous diploid, classical genetics, under all inducing conditions tested PMID:38949302
- SLA1: null, homozygous diploid, classical genetics, serum-containing solid medium at 37 deg PMID:22787279
- FET34: null, homozygous diploid, classical genetics, RPMI1640 solid medium, defective in filamentous growth slightly at 30 degrees C, more so at 37 degrees C PMID:23579686; null, homozygous diploid, classical genetics, 30 and 37 degrees C, Spider medium PMID:23579686; null, homozygous diploid, classical genetics, N-acetylglucosamine, 30 and 37 degrees C, defective in GlcNAc at 30 degrees C, not 37 degrees C PMID:23579686
- SMD1: repressible, heterozygous diploid, large-scale survey PMID:38980041
- CCZ1: null, homozygous diploid, classical genetics PMID:26471407
- BUD32: null, homozygous diploid, classical genetics, under all inducing conditions tested PMID:38949302
- VPH1 (H(+)-transporting V0 sector ATPase subunit a): null, homozygous diploid, classical genetics, liquid Spider medium, with mannitol as carbon source, reduction by 85% PMID:23884420
- RAD53: null, homozygous diploid, classical genetics, under all inducing conditions tested PMID:38949302
- LMO1: null, homozygous diploid, classical genetics, Spider solid media PMID:20444104
- HGT4: null, homozygous diploid, classical genetics, galactose carbon source PMID:19249212; null, homozygous diploid, classical genetics, solid Spider medium PMID:17030998
- MSL5: repressible, heterozygous diploid, large-scale survey PMID:38980041
- SNQ2: null, heterozygous diploid, classical genetics, solid Spider medium, heterozygous transposon insertion PMID:12773383
- UME6: null, homozygous diploid, classical genetics, filaments are shorter than WT PMID:36847358
- PRP40: repressible, heterozygous diploid, large-scale survey PMID:38980041
- GLN3: null, homozygous diploid, classical genetics, nitrogen starvation PMID:17369441
- DCK2: null, heterozygous diploid, classical genetics, solid Spider medium, heterozygous transposon insertion PMID:12773383
- HXK2: null, homozygous diploid, classical genetics PMID:30858840
- CDC39: null, heterozygous diploid, classical genetics, solid YEPD plus serum, heterozygous transposon insertion PMID:12773383
- BNA4: null, heterozygous diploid, classical genetics, solid Spider medium, heterozygous transposon insertion PMID:12773383
- HIR3: null, homozygous diploid, classical genetics, liquid YPD with 10% FBS at 37 deg, reduced filamentation in liquid media PMID:36855815
- ARF2: repressible, heterozygous diploid, classical genetics, permissive conditions (no doxycycline) PMID:28192532
- PES1: overexpression, heterozygous diploid, classical genetics, decreased filamentous growth and increased lateral yeast growth (filament-to-yeast switching) PMID:19075239

Further genes annotated to more specific terms (1):
- GCN2 (serine/threonine-protein kinase)

Phenotype: filamentous growth: decreased
Growth in a threadlike, filamentous shape.
Child terms with annotated genes: filamentous growth: decreased (N-acetyl-D-glucosamine) (1)
